CSNK1G1 (Homo sapiens): relations recorded in curated interaction databases

CSNK1G1 interacts with AMMECR1 (IntAct) [PMID 21304492]; ANLN (BioGRID) [PMID 31586073]; APP (BioGRID) [PMID 21244100, 21832049]; BSG (IntAct/BioGRID) [PMID 32707033]; BTNL9 (BioGRID) [PMID 33961781]; CD59 (IntAct/BioGRID) [PMID 32707033]; CEP76 (IntAct/BioGRID) [PMID 25416956]; CIMAP3 (IntAct/BioGRID) [PMID 28514442, 33961781]; CLSPN (BioGRID) [PMID 21680713]; CSNK1G2 (IntAct/BioGRID) [PMID 26186194, 28514442, 32707033, 33961781]; CSNK1G3 (IntAct/BioGRID) [PMID 28514442, 33961781]; DSG2 (IntAct/BioGRID) [PMID 32707033]; FAM219A (IntAct/BioGRID) [PMID 21900206]; FOXO1 (HPRD) [PMID 11980723]; GCH1 (BioGRID) [PMID 19294699]; GNAI3 (IntAct/BioGRID) [PMID 32707033]; GNB1 (IntAct/BioGRID) [PMID 32707033]; GNB2 (IntAct/BioGRID) [PMID 32707033]; GNG12 (IntAct/BioGRID) [PMID 32707033]; HADHB (IntAct/BioGRID) [PMID 32707033]; HASPIN (IntAct/BioGRID) [PMID 32707033]; IKZF1 (IntAct/BioGRID) [PMID 21900206]; KCNA4 (BioGRID) [PMID 33961781]; KRTAP10-7 (IntAct/BioGRID) [PMID 25416956]; LRRK2 (IntAct) [PMID 25500533].
CSNK1G1 interacts with MALL (BioGRID) [PMID 33961781]; MKRN1 (IntAct/BioGRID) [PMID 21900206]; MYC (BioGRID) [PMID 35013218]; NOTCH2 (IntAct/BioGRID) [PMID 32707033]; NUPR1 (BioGRID) [PMID 32780723]; PPP1R14A (BioGRID/HPRD) [PMID 15003508]; RAF1 (BioGRID) [PMID 36244648]; RELA (BioGRID) [PMID 24442433]; RNF149 (BioGRID) [PMID 33961781]; RUNDC3B (IntAct/BioGRID) [PMID 21900206]; TMEM185A (IntAct/BioGRID) [PMID 26186194, 28514442, 33961781]; TPX2 (BioGRID) [PMID 33961781]; TRAF6 (BioGRID) [PMID 24442433]; VIRMA (BioGRID) [PMID 29507755]; WDCP (IntAct/BioGRID) [PMID 21900206].